Organism: Homo sapiens
Source: GenCC gene-disease validity submissions

Genes (1):
- MAK (male germ cell associated kinase): moderate (autosomal recessive, Ambry Genetics); strong (autosomal recessive, Labcorp Genetics (formerly Invitae)) PMID:21148103 PMID:21825139; definitive (autosomal recessive, G2P); strong (autosomal recessive, PanelApp Australia) PMID:21825139 PMID:21835304

Disease: retinitis pigmentosa 62
Identifier: MONDO:0013611
